# porphyrin-containing compound biosynthetic process (GO:0006779)

Organism: Drosophila melanogaster
Source: FlyEnrichr library GO Biological Process 2018
Set type: genes annotated to a Gene Ontology biological process

Genes (11):
Alas, CG13551, CG3156, Coprox, Cox10, FeCH, Hmbs, Pbgs, Ppox, Urod, Uros1
